Organism: Mus musculus
Source: Gene Ontology annotations
Aspect: biological process
Evidence codes: IDA direct assay; IEA electronic annotation; IMP mutant phenotype; ISO sequence orthology; ISS sequence or structural similarity

Genes annotated directly (11):
- Dnph1 (2'-deoxynucleoside 5'-phosphate N-hydrolase 1): involved in, IEA; ISO PMID:17234634
- Gda (guanine deaminase): involved in, IDA PMID:8064675
- Nt5c (5',3'-nucleotidase, cytosolic): involved in, IDA PMID:10681516
- Nt5c1a (5'-nucleotidase, cytosolic IA): involved in, IEA; ISO PMID:11133996
- Nt5c2 (5'-nucleotidase, cytosolic II): involved in, IDA PMID:5560407
- Nt5m (5',3'-nucleotidase, mitochondrial): involved in, ISS; IEA; ISO
- Pnp (purine-nucleoside phosphorylase): involved in, IMP PMID:11783524; ISO
- Uox (urate oxidase): involved in, IDA PMID:16462750
- Urad (ureidoimidazoline (2-oxo-4-hydroxy-4-carboxy-5) decarboxylase): involved in, IDA PMID:16462750
- Urah (urate (5-hydroxyiso-) hydrolase): involved in, IDA PMID:16462750
- Xdh (xanthine dehydrogenase): involved in, IDA PMID:29895374; IDA PMID:30936145; IDA PMID:8226898

GO term: dGMP catabolic process
The chemical reactions and pathways resulting in the breakdown of dGMP, deoxyguanosine monophosphate (2'-deoxyguanosine 5'-phosphate).
Identifier: GO:0046055
Synonyms: dGMP breakdown; dGMP catabolism; dGMP degradation
Parent terms: is a purine deoxyribonucleotide catabolic process; is a purine deoxyribonucleoside monophosphate catabolic process; is a dGMP metabolic process
